# Muenke syndrome

Organism: Rattus norvegicus
Source: Alliance of Genome Resources disease annotations
Evidence codes: IEA electronic annotation

A craniosyntosis characterized by autosomal dominant inheritance, uni- or bicoronal synostosis, macrocephaly, midfacial hypoplasia, and developmental delay that has material basis in a pro250 to agr (P250R) heterozygous mutation in the FGFR3 gene on chromosome 4p16.3.

Associated genes (1):
- Fgfr3 (fibroblast growth factor receptor 3): implicated via orthology, IEA based on FGFR3 (Hsa), Fgfr3 (Mmu)

Identifier: DOID:0060703
Synonyms: FGFR3-associated coronal synostosis; FGFR3-related craniosynostosis; MNKES; Muenke nonsyndromic coronal craniosynostosis; syndrome of coronal craniosynostosis
Parent terms: is a autosomal dominant disease; is a syndrome; is a craniosynostosis
